Organism: Saccharomyces cerevisiae
Source: TFLink, small- and large-scale evidence

Targets (38):
- ADY4 (Ady4p)
- AIM29 (Aim29p)
- AMD2 (putative amidase)
- ASI1 (putative ubiquitin-protein ligase ASI1)
- ATP25 (Atp25p)
- CCW12 (Ccw12p)
- DCD1 (deoxycytidine monophosphate deaminase)
- EFB1 (translation elongation factor 1 subunit beta)
- FAR3 (Far3p)
- HKR1 (Hkr1p)
- PDS5 (sister chromatid cohesion factor PDS5)
- PMD1 (Pmd1p)
- RPA34 (DNA-directed RNA polymerase I subunit RPA34)
- RPS22A (40S ribosomal protein uS8 RPS22A)
- SIS2 (phosphopantothenoylcysteine decarboxylase complex subunit SIS2)
- TCB1 (tricalbin)
- TCM62 (Tcm62p)
- TEN1 (Ten1p)
- TIF4631 (translation initiation factor eIF4G)
- TY1A-A
- TY1A-DR4
- TY1A-DR5
- TY1A-GR3
- TY1A-LR3
- TY1A-ML1
- TY1A-ML2
- TY1A-MR2
- TY1B-DR4
- TY1B-DR5
- TY1B-GR3
- TY1B-LR3
- TY1B-ML1
- TY1B-ML2
- TY1B-MR2
- UTP20 (Utp20p)
- VPS71 (Vps71p)
- YKU70 (ATP-dependent DNA helicase YKU70)
- YVC1 (Yvc1p)

Transcription factor: SGV1 (cyclin-dependent serine/threonine protein kinase SGV1)
